Organism: Gallus gallus
Source: Gene Ontology annotations
Aspect: biological process
Evidence codes: IBA biological aspect of ancestor; IEA electronic annotation

Genes annotated directly (2):
- NSUN2 (NOP2/Sun RNA methyltransferase family member 2): involved in, IBA
- NSUN3 (NOP2/Sun RNA methyltransferase family member 3): involved in, IBA; IEA

GO term: tRNA wobble base cytosine methylation
The process in which the base of cytosine at position 34 in the anticodon of a tRNA is post-transcriptionally methylated at the C5 position.
Identifier: GO:0002127
Synonyms: wobble position m5C biosynthesis
Parent terms: is a tRNA wobble cytosine modification; is a tRNA C5-cytosine methylation
